Set: MAGI2-AS3
Species: Homo sapiens
Database: Enrichr library lncHUB lncRNA Co-Expression
Set type: genes whose expression correlates most with the named gene across public RNA-seq samples
Resource: https://amp.pharm.mssm.edu/lnchub/

Genes (100):
SBDS, BEX4, RBMS3, SPART, NALCN, KIDINS220, WDR17, SPAG9, GNPDA2, PRDM5, NAP1L5, TSPYL4, MAP1LC3B, PAFAH1B1, HCFC2, GPRASP2, TRPC1, SLC22A17, TERF2IP, HDHD2, ARMCX1, PIP4P2, B4GAT1, TK2, AKAP6,
DENND5B, CDS2, NOVA2, EID1, PNMA1, TCEAL2, CDC14B, PCDHGB3, RNF180, GPRASP1, RIC3, DNAJC18, LRCH2, ANK2, MAP6, PCDHGA8, SERINC1, C3orf18, KAT2B, TRIM23, IGIP, GABARAPL2, CCDC181, USP11, RTL5,
NAP1L3, HABP4, ZHX3, ZNF441, LIX1L, NDFIP1, JAZF1, FERMT2, ZEB1, PCDHGB4, PJA2, CC2D2A, KIAA0408, CD99L2, GNAO1, RUFY3, DPP6, MAGI2, CSRNP3, TUB, ARHGEF9, PFKM, AKT3, CTIF, NKIRAS1,
ZBTB47, C14orf132, ZNF540, ARMCX4, MPDZ, FGF2, ICA1L, CBX7, KLHDC1, RUSC2, MICU3, POU6F1, CNRIP1, APBB1, ZDHHC15, BBS2, CLASP2, ADD1, KATNAL1, MAPRE2, DNAAF9, PCDHGA7, ZDHHC17, ZNF25, MORN4
